Organism: Homo sapiens
Source: miEAA, miRTarBase mature

microRNAs (43):
- hsa-miR-6840-3p
- hsa-miR-32-5p
- hsa-miR-6516-5p
- hsa-miR-92b-3p
- hsa-miR-433-3p
- hsa-miR-548ah-3p
- hsa-miR-92a-3p
- hsa-miR-4695-5p
- hsa-miR-548aj-3p
- hsa-miR-548aq-3p
- hsa-miR-4762-5p
- hsa-miR-548e-3p
- hsa-miR-658
- hsa-miR-25-5p
- hsa-miR-25-3p
- hsa-miR-4537
- hsa-miR-7154-5p
- hsa-miR-548av-3p
- hsa-miR-6086
- hsa-miR-548ar-3p
- hsa-miR-6833-3p
- hsa-miR-103a-3p
- hsa-miR-146a-5p
- hsa-miR-548am-3p
- hsa-miR-4768-5p
- hsa-miR-665
- hsa-miR-6873-3p
- hsa-miR-7703
- hsa-miR-4325
- hsa-miR-548f-3p
- hsa-miR-548x-3p
- hsa-miR-548az-3p
- hsa-miR-377-5p
- hsa-miR-455-3p
- hsa-miR-21-5p
- hsa-miR-548a-3p
- hsa-miR-548j-3p
- hsa-miR-548ae-3p
- hsa-miR-367-3p
- hsa-miR-363-3p
- hsa-miR-6845-3p
- hsa-miR-942-5p
- hsa-miR-6499-3p

microRNA set: SPATS2L
